PMC5985538-mmc2.xlsx-selected 2X In 2 Exp SALL1 FL-Gene Names SALL1
Homo sapiens, Enrichr library Rummagene transcription factors

Study: PMC5985538
Set type: gene sets mined from supplementary tables of open-access papers
Resource: https://rummagene.com/

Genes (119):
MYH10 BCOR CASP14 TLE4 H3-3A TXN YWHAG CDX2 ALDH7A1 SALL1 TMX1 MCM10 NR2C2 CIC GTSE1 LMNA ZBTB9 NKX2-1 MIDEAS POU2F1 S100A9 ZG16B IMPDH2 ZNF281 DSC3
IRF2BPL SNRPB TUBB2A ZNF362 MSANTD2 SMCHD1 LCOR CAPN1 SMARCC2 H2AZ2 HOXA10 UBN2 P4HB CASZ1 WIZ SSB PSMA3 ZHX3 TLE3 RAI1 MRNIP CALML5 KRT6B SERPINB3 EIF3F
TGM1 HADHA HDHD5 YWHAQ CRNKL1 CUX1 KPRP KRT6C TXNL1 KHDC4 SFN SENP6 DSP GSDMA FOXP1 FLI1 H2AC19 PIAS1 DSG1 TFAP2D ARG1 CDSN JUP FOXC1 PIAS2
ARID3A CIZ1 MNX1 ZNF384 ELF2 CTSD HBB HSPB1 ATP5F1B HBD ACAT1 DAXX PLEC NR2C1 CTBP2 NACC1 CHAF1B H3-5 SERPINB12 HOXD13 SERPINB4 KDM3A KRT6A SUGP1 ARID3B
CDC40 NCCRP1 FUBP1 POF1B SLC16A1 RPL7 TLE1 H2AC18 ZNF830 HARS1 IRF2BP2 CPSF7 CAT AZGP1 CTNNBL1 RBM33 LYZ RFX1 SUMO2
